microRNA set: ABC-type transporter activity (GO:0140359)
Species: Homo sapiens
Database: miEAA, GO Annotations indirect mature

microRNAs (50):
- hsa-miR-1323
- hsa-miR-26b-5p
- hsa-miR-134-5p
- hsa-miR-7113-5p
- hsa-miR-5582-3p
- hsa-miR-98-5p
- hsa-miR-8064
- hsa-miR-381-3p
- hsa-let-7f-1-3p
- hsa-miR-199b-5p
- hsa-miR-361-3p
- hsa-miR-199a-5p
- hsa-miR-124-3p
- hsa-miR-105-5p
- hsa-miR-524-5p
- hsa-miR-224-5p
- hsa-miR-3180-5p
- hsa-miR-1291
- hsa-miR-197-3p
- hsa-let-7b-3p
- hsa-miR-16-5p
- hsa-miR-7853-5p
- hsa-miR-1-3p
- hsa-miR-98-3p
- hsa-miR-4666a-3p
- hsa-miR-324-5p
- hsa-miR-490-3p
- hsa-let-7b-5p
- hsa-let-7a-3p
- hsa-miR-1277-5p
- hsa-miR-192-5p
- hsa-miR-7-1-3p
- hsa-miR-155-5p
- hsa-miR-7-5p
- hsa-miR-125b-5p
- hsa-miR-183-5p
- hsa-miR-335-5p
- hsa-miR-23b-3p
- hsa-miR-9-5p
- hsa-miR-520d-5p
- hsa-miR-615-3p
- hsa-miR-345-5p
- hsa-miR-3924
- hsa-miR-548o-3p
- hsa-miR-339-5p
- hsa-miR-145-5p
- hsa-miR-5195-3p
- hsa-miR-1825
- hsa-miR-7-2-3p
- hsa-miR-300
